immunoglobulin mediated immune response (GO:0016064)
Homo sapiens, miEAA, GO Annotations indirect mature

microRNAs (97):
hsa-miR-148b-3p, hsa-miR-4455, hsa-miR-5572, hsa-miR-6825-5p, hsa-miR-603, hsa-miR-8064, hsa-let-7c-5p, hsa-miR-6834-5p, hsa-miR-502-3p, hsa-miR-1-3p, hsa-miR-5580-3p, hsa-miR-3689d, hsa-miR-34a-5p, hsa-miR-30e-5p, hsa-miR-450a-2-3p, hsa-miR-6130, hsa-miR-6810-5p, hsa-miR-6782-3p, hsa-miR-6747-5p, hsa-miR-6134, hsa-miR-335-5p, hsa-miR-216b-3p, hsa-miR-6752-5p, hsa-miR-6133, hsa-miR-627-3p,
hsa-miR-4672, hsa-miR-4260, hsa-miR-7847-3p, hsa-miR-1247-3p, hsa-miR-766-5p, hsa-miR-151a-5p, hsa-miR-5591-5p, hsa-miR-4316, hsa-miR-558, hsa-miR-377-5p, hsa-miR-135a-5p, hsa-miR-891b, hsa-miR-6086, hsa-miR-98-5p, hsa-miR-30c-5p, hsa-miR-6129, hsa-miR-30d-5p, hsa-miR-448, hsa-miR-4643, hsa-miR-6516-5p, hsa-miR-28-5p, hsa-miR-18a-5p, hsa-miR-455-3p, hsa-miR-4510, hsa-miR-329-3p,
hsa-miR-920, hsa-miR-7-5p, hsa-miR-3150a-3p, hsa-miR-6851-5p, hsa-miR-128-1-5p, hsa-let-7d-5p, hsa-miR-3622b-5p, hsa-miR-4257, hsa-let-7e-5p, hsa-miR-1343-5p, hsa-miR-6880-5p, hsa-miR-2110, hsa-miR-6726-5p, hsa-miR-135b-5p, hsa-miR-501-3p, hsa-miR-7110-5p, hsa-miR-708-3p, hsa-miR-4789-3p, hsa-miR-6763-5p, hsa-let-7f-5p, hsa-miR-6875-5p, hsa-miR-6732-5p, hsa-miR-6781-5p, hsa-let-7a-5p, hsa-miR-4300,
hsa-miR-6857-5p, hsa-miR-3941, hsa-miR-362-3p, hsa-miR-483-5p, hsa-miR-3175, hsa-miR-1225-3p, hsa-miR-8485, hsa-miR-4487, hsa-miR-6127, hsa-miR-6842-5p, hsa-miR-466, hsa-miR-30b-5p, hsa-miR-30a-5p, hsa-miR-6499-3p, hsa-miR-3126-5p, hsa-miR-1294, hsa-miR-4789-5p, hsa-miR-7106-5p, hsa-miR-128-2-5p, hsa-miR-939-5p, hsa-miR-3160-3p, hsa-miR-4748
